Organism: Caenorhabditis elegans
Source: Alliance of Genome Resources disease annotations
Evidence codes: IEA electronic annotation

Associated genes (1):
- brc-1 (Breast cancer type 1 susceptibility protein homolog;RING-type E3 ubiquitin transferase BRCA1): implicated via orthology, IEA based on BRCA1 (Hsa)

Disease: Fanconi anemia complementation group S
A Fanconi anemia characterized by developmental delay apparent from infancy, short stature, microcephaly, and coarse dysmorphic features that has material basis in compound heterozygous or homozygous mutation in the BRCA1 gene on chromosome 17q21.
Identifier: DOID:0060979
Synonyms: FANCS
Parent terms: is a autosomal recessive disease; is a Fanconi anemia
